Transcription factor: ZNF45 (zinc finger protein 45)
Species: Homo sapiens
Database: ChEA3 tissue library, lung
Content: genes co-expressed with the factor in samples of this tissue

Co-expressed genes (300):
DIRC1, TMEM69, ZNF226, AGK, MTHFD1, AC009238.8, HMGA1P8, PIK3R4, AC009237.16, GTF2E1, PSG1, CIAPIN1, RP3-412A9.15, ORC3, CUX1, BFAR, YIPF5, ZWILCH, ATP6V1G2-DDX39B, CTD-2013N17.1, NABP2, CRYAB, UBE2L3, CCDC89, ZNHIT6,
SNCB, NIP7, ELP3, CASTOR2, GAPDHP64, RAB11AP1, ESPL1, LARS1, HMGA1P3, OSGEPL1, SUZ12, DIRAS3, PSG4, ZFR, UBE2NP1, EIF4A1P13, RP11-399N22.3, ACTP1, RP11-605F14.2, TUBA1C, KRTAP5-5, F2RL2, MIER3, GMCL2, OR10P1,
RP11-613C6.4, OR1J4, RP11-1100L3.4, RPSA, RPSAP1, WDR48, FAM86KP, RP11-54D18.4, TBL2, CLK2P1, DPP3, PLRG1, CRNKL1, RP11-79P5.10, HNRNPA1P61, ZBTB6, ZNF35, GAPDHP68, ZNF511-PRAP1, DPAGT1, DTL, RAB3A, SMG8, PCDHGA5, HNRNPA1P60,
UBE2L5, RP5-1166A24.1, DHX29, PDCL, NOL11, PCDHGA12, ALG1L9P, TVP23C-CDRT4, EWSR1, CKMT2, RP11-332P22.2, AC073069.2, E2F7, PHB1P10, AP3S2, PATE3, RP11-341D18.6, MIX23P1, NACA2, RP5-878I13.1, ZNF221, TXNP7, ARHGAP11A, DNAJA1P3, TIMELESS,
H2AX, RP11-719N22.1, ST6GALNAC4P1, RP11-331F4.1, RP11-108M12.2, ZMYM1, ALPK2, RNF25, PCDHGA3, RP11-494M8.1, POLE3, CKAP5, TTC23, MRPL24, POP1, NUCLEOLIN, BOLA2, DCAF4, AC090945.1, GUF1, RPS15, RAD54B, WDR20, RFWD3, RCN3,
MSH6, GOT2, MRGPRF, RPS5P7, CHAF1A, TOP3A, GIGYF2, FNDC8, DARS2, XIRP1, PMS2P7, HNRNPA1P36, GAPDHP2, IKBIP, LIMA1, HEATR1, RPL14P1, TTK, TUBGCP2, TPM3P4, MGME1, KRT8P38, PGDP1, NONO, KIF23,
KIF15, ZBTB49, CDC25A, PCDHB8, ABRAXAS2, SPDL1, ZNF112, PSRC1, HNRNPUL1, CCL2, PCDHB10, UFM1, INTS2, GRPR, ATP6V1G2, HNRNPA1P55, LIN9, RGS20, MCM7, WRAP53, MTCO3P12, PLEKHA4, EIF4A1, MCM10, XXBAC-BPG181M17.5,
NUSAP1, RACGAP1, NCAPG, FBXO45, RHOQP2, ZNF343, UBA2, TUBB8P11, CSTF1, CNPY4, ORC1, SENP1, ZNF607, BAZ1B, KIF11, ZNF420, PTGES2, HNRNPA1P58, RP11-178D12.2, RPL36AP33, SMC2, CENPF, FGD1, GAPDHP70, CEP55,
BTN2A3P, HMGA1P2, PHF5A, RPS4XP20, TXN, HEATR6, PCDHGB1, LLPH, POLA2, MMP1, ASCC1, MED29, ZBTB39, BRIP1, ACTG1P20, PRELID1P4, RIPPLY1, MAGEE1, TUBB, BUB1B, TTI1, CCNA2, TPX2, MCM4, RP3-417G15.1,
ANKRD35, RP11-438J1.1, CENPA, SEC63P1, FANCI, PM20D1, KMT5A, VDAC1P2, RP1-159M24.1, SPAG5, XRCC6, ADH5, GRWD1, SMC4, CENPO, FGF1, DHX9, BMS1, GAPDHP67, PCGF6, CKAP2L, DEPDC7, PRPF31, ABCF2P1, STT3A,
LXN, SUPT5H, RTN2, WDCP, AP3M1, KNL1, KIF20B, EIF4BP8, FSCN1P1, KPNA2, POLD2P1, HSPA4, R3HDM1, UHRF1, C14orf93, MAK16, MANBAL, RARS1, LMNB2, DHFR, KIF4A, TOPBP1, NIF3L1, EAF1, TSLIG3A,
FEN1, ARL2-SNX15, ZBTB12BP, CORT, RBM42, OTUD6B, HSP90AB4P, TWF1, CCT2, PHB1, MTFR1, SASS6, RPS26P11, PDCD2L, FAF2, GAPDHP60, ANAPC1, SSR3, PCDHGA2, ECT2, NEMP1, RP11-613M10.9, CWC22, PLK4, KIF18A
